Gene set: SARS-CoV Infections R-HSA-9679506
Species: Homo sapiens
Database: Enrichr library Reactome 2022
Set type: genes taking part in a curated pathway
Resource: https://reactome.org/download-data

Genes (369):
ST6GALNAC4, HDAC1, SDC3, MGAT4B, IKBKB, CHMP4C, RPS28, UVRAG, RPS24, SOS1, S1PR1, NUP54, IL17RC, SEH1L, G3BP2, RPS2, IFNA8, UBE2N, FAU, PIK3C3, ATP1B3, RPS13, UBB, TAB2, TAB3,
VPS16, HAVCR1, ZDHHC11, VPS33A, NFE2L2, POM121C, CHMP7, UBE2V1, TLR8, CHD4, SEC13, CHD3, HLA-F, MTA2, RPS3, NUP58, UBA52, GEMIN6, SEC24A, RBX1, CNBP, PTPN6, RPS10, PARP16, RIGI,
GRB2, RPS4Y2, SEC23A, VAV1, CHMP6, MAVS, MGAT5, SAP30L, GEMIN5, RPS25, IFNA6, FUT8, STING1, DDX5, ZDHHC2, RPS15, IFNA7, GPC3, GATAD2A, NOD2, AKT1, RPS4Y1, NUP160, ATP1A2, YWHAG,
TRAF6, FKBP1A, IGLL5, CRB3, IFNA17, MAGT1, NUP62, RPS11, PARP9, TKFC, IFNGR1, NUP50, NUP43, SIKE1, SMN1, RPS15A, IFNA4, ST6GAL1, CD79A, NUP107, NUP210, HDAC2, ST3GAL3, MAP3K7, NUP98,
IFNAR1, AKT2, FKBP4, RIPK1, IKBKE, HMG20B, NUP153, FXYD1, IL17RA, NUP85, KPNA2, CHMP4B, MTA1, PRMT1, IFNA10, AAAS, PIK3R4, IFNAR2, MBL2, SDC4, ZDHHC20, TUFM, PARP4, AGRN, RPS27A,
RPS12, TOMM70, EDEM2, IRF3, TUBB, TJP1, KDM1A, NUP205, BTK, BRMS1L, TYK2, HLA-G, ST3GAL1, RPS5, VHL, ROCK2, RPS14, PDCD1, HSPG2, NRP1, GEMIN7, YWHAB, GPC2, NOD1, ITGA4,
FXYD6-FXYD2, ST3GAL2, DAD1, GEMIN8, PARP6, VPS18, SIGMAR1, RIPK2, NLRP12, BRD4, PALS1, NUP37, NUP93, UBE2I, AP2M1, YWHAZ, CHUK, AKT3, ZCRB1, IFNA1, DDOST, RPS17, ZDHHC5, RB1, GSK3B,
HOXC13, RPS6, POM121, IFNA14, PLCG2, GANAB, IRAK1, CUL3, NUP133, SFTPD, CHMP2A, TRIM25, SAP30, SNRPE, ATP1A4, ISG15, RPS27L, ZBP1, ZDHHC9, IL1R1, PTGES3, IRF7, SEC24D, MASP1, NR3C1,
HSP90AB1, FXYD7, JAK2, RNF135, CAV1, RPSA, TUSC3, IFNA2, SNRPF, LARP1, BLNK, FURIN, IKBKG, JAK1, MAN2A1, RPS7, PDPK1, FXYD2, SDC1, NUP155, CREBBP, ST6GALNAC2, RBBP4, MGAT4A, ARID4B,
GEMIN2, IMPDH2, JAK3, MAN1B1, FXYD3, VCP, RANBP2, TLR2, NUP35, ZDHHC3, VPS39, TRIM4, ISCU, REXO2, IFNA21, GALNT1, VPS33B, RPS3A, YWHAQ, GSK3A, NUP188, NUP214, NCK1, CHMP2B, IRAK2,
RPS21, GEMIN4, TBK1, ARID4A, SEC24C, PRKCSH, YWHAE, SAP18, IFNA5, SNRPD3, GATAD2B, GPC5, ATP1B2, TPR, PARP10, IFNA16, ATG14, AP2A1, UBC, STT3A, RNF103-CHMP3, SNRPG, ZDHHC8, RPS20, HLA-A,
MGAT4C, SNRPD2, PTPN11, CANX, RPS23, RNASE7, BECN1, COMT, HLA-C, RPN1, TAB1, TRAF3, MOGAT2, IL6R, CRBN, RPS9, PARP8, SAR1B, B2M, KEAP1, RPS27, FNTA, SRPK1, GPC4, IFNGR2,
PARP14, CD79B, NUP42, CSNK1A1, AP2A2, MOGAT1, PATJ, RPN2, HLA-E, SUDS3, SEC24B, TLR9, GJA1, ST3GAL4, ITGB1, ROCK1, DDX20, NDC1, STAT2, RPS4X, SDC2, RBBP7, TMPRSS2, IL17F, GPC1,
MAP1LC3B, HLA-B, GOLGA7, NUP88, STAT1, IFNB1, SUMO1, VEGFA, TLR7, G3BP1, YWHAH, SH3KBP1, RPS19, ST6GALNAC3, RPS29, GPC6, IFIH1, SNRPB, MASP2, VPS45, PHF21A, CHURC1-FNTB, RPS8, NLRP3, SRPK2,
RCOR1, AP2S1, REST, MOGS, RPS16, ATP1A3, HSP90AA1, MTA3, AP2B1, DPEP3, CTSL, VPS11, FXYD4, ACE2, SYK, TLR1, ATP1B1, VPS41, CYSLTR1
